GO term: tRNA uridine(34) acetyltransferase activity
Species: Macaca mulatta
Database: Gene Ontology annotations
Description: Catalysis of the reaction: acetyl-CoA + H2O + S-adenosyl-L-methionine + uridine(34) in tRNA = 5'-deoxyadenosine + carboxymethyluridine(34) in tRNA + CoA + 2 H+ + L-methionine.
Identifier: GO:0106261
Parent terms: is a acetyltransferase activity; is a catalytic activity, acting on a tRNA
Aspect: molecular function
Evidence codes: IEA electronic annotation

Genes annotated directly (1):
- ELP3 (elongator acetyltransferase complex subunit 3): enables, IEA
